D-2-hydroxyglutaric aciduria
Caenorhabditis elegans, Alliance of Genome Resources disease annotations

An 2-hydroxyglutaric aciduria that involves developmental delay, seizures, weak muscle tone (hypotonia), and abnormalities in the largest part of the brain (the cerebrum), which controls many important functions such as muscle movement, speech, vision, thinking, emotion, and memory.

Identifier: DOID:0050575
Synonyms: D-2-alpha hydroxyglutaric aciduria; D2HGA
Parent terms: is a 2-hydroxyglutaric aciduria
Child terms with annotated genes: D-2-hydroxyglutaric aciduria 1 (1); D-2-hydroxyglutaric aciduria 2 (1)
Evidence codes: IEA electronic annotation

Associated genes (2):
- idh-2 (Isocitrate dehydrogenase): implicated via orthology, IEA based on IDH2 (Hsa)
- idh-1 (Isocitrate dehydrogenase): implicated via orthology, IEA based on Idh (Dme)

Further genes annotated to more specific terms (1):
- dhgd-1 (D-2-hydroxyglutarate dehydrogenase, mitochondrial)
